Disease: ovarian dysgenesis 7
Species: Xenopus laevis
Database: Alliance of Genome Resources disease annotations
Description: A 46 XX gonadal dysgenesis that has material basis in homozygous mutation in the MRPS22 gene on chromosome 3q23.
Identifier: DOID:0080499
Synonyms: ODG7
Parent terms: is a autosomal recessive disease; is a 46 XX gonadal dysgenesis
Evidence codes: IEA electronic annotation

Associated genes (1):
- mrps22.L (mitochondrial ribosomal protein S22 L homeolog): implicated via orthology, IEA based on MRPS22 (Hsa)
